MCTP2
Homo sapiens, Harmonizome dataset Pathway Commons Protein-Protein Interactions

multiple C2 domains, transmembrane 2.  (NCBI Entrez Gene Database, 55784)

Link: http://www.ncbi.nlm.nih.gov/gene/55784
Set type: interacting protein
Association: protein-protein associations from low-throughput or high-throughput protein-protein interaction data
Measurement: association by data aggregation

Genes (312):
KIAA0319, SHANK2, SIPA1L3, ZC3H7B, ADAMTS20, RBM10, YAF2, CCM2L, ETV3, DACT1, CLSTN1, NUP98, FOSL2, OPHN1, HIRA, DIRAS2, RBFOX2, PRRC2A, RPS16, GFPT1, RRP1B, H2AZ1, SH3RF1, GABRR1, MED12L,
HOXA10, AHNAK2, DDX51, CENPV, WDFY3, MAST4, FRMD6, MRTFA, GSK3B, CFL1, NRDC, ERP44, MCM4, HSPB1, ACTC1, ATM, ZNF586, CNTN5, SNRPF, DHX58, ZBTB40, HNRNPC, ABCA9, ARG1, SUCLG2,
TRRAP, DENND6B, PDHA2, RUNX2, CNOT11, KARS1, FLNA, QPCTL, ERBIN, FOXC2, PTBP1, SEC11C, AIFM2, SBNO2, DDX47, MAP7D1, RRM1, SMARCA5, BICRA, RFX7, PCBP2, CEP55, ACACB, CPSF2, UBTF,
PALD1, TUBA4A, CSMD2, ACACA, C4A, NAV3, ANLN, TNR, PPIP5K2, RUNX1, CTR9, FN1, ZNF106, ELFN1, SMC6, DPM1, SUCLG1, SHE, MAP3K7, ABCA1, ARFGAP1, SAMD9L, NPC1L1, PHF6, HADHB,
MIDEAS, POP4, UBA1, SDF4, DYNLRB1, TUFM, CALCOCO2, IGF2BP2, RPS21, UBA52, TAF2, KALRN, MAX, DIP2B, FANCM, IMMT, FAF2, UBC, TPH1, AGPAT1, LGALS7B, NCOR1, EP400, RAB11FIP5, PKM,
DNAJB12, POLG, FZR1, DENND3, PDLIM4, TMEM131L, CLEC11A, CDK5RAP2, KIF20B, ETV6, ARID5B, TENM2, XKRX, PREX2, HSD17B4, BRWD1, IL16, NAIP, TRPM1, CHAF1B, SQOR, PLA2G4A, AHNAK, TUBB3, SYNE1,
CTBP1, IL1B, CNOT4, PML, PLOD2, CYP2U1, CAVIN3, TRAP1, TBL2, FAM117B, KANK2, CEP170, H2BC14, DUSP15, LIMS1, JUN, CSF1, ADNP, BAHCC1, GEMIN5, CDC42EP1, RAD50, SERPINH1, NFIL3, TUBB6,
CROCC, PLEKHH1, TMPRSS11A, ITGAL, ZNF740, BPTF, ZFHX3, KLF10, DDX24, APP, UQCRFS1, MAGI1, MUC3A, CKAP4, HCFC2, BRD10, EPC1, HOXB5, LBX2, CBFB, ZC3H18, HK1, INSM1, MAGEB10, EHHADH,
ABCB1, SPATA31H1, LUZP1, KCNG3, RPS27L, PDS5B, SMYD4, KMT2A, RALGAPA1, CYBA, FRMPD4, LCN12, WIPF1, AP4B1, GPR158, MAP3K1, MYO1D, MUC5AC, PFDN2, PPP2R3B, ST6GALNAC6, MIB1, PADI2, PHF20, SNRPD2,
RBFA, MCF2L2, CDV3, PSMC1, CFAP91, NPTX2, ATP6V1D, PITX2, CALD1, SMTN, ALPK3, H1-1, SNX19, SGO2, FZD10, MATN4, MAP3K5, PPA2, MAP1A, H2AC4, CDC26, FASTKD1, ABRA, ZNF354B, TEX2,
TPP1, USP36, LRP1B, ZZEF1, TDG, ZBTB18, TNFRSF18, XYLT1, DNAH8, PRG4, OTUD4, RPP30, RPRD2, KIF12, CACNA1G, SETX, BUB1, H3-3A, USP48, MRPL14, SLC25A10, TRABD2A, USP10, FERMT3, TNS2,
RPS2, RBM39, LOX, RIMS2, PSMA3, ARID4B, POLR3A, ZNF541, RPL26L1, MYC, MRGBP, MTRF1, SDHA, LGALS1, MFHAS1, NPR1, NCOR2, ATP5PO, ATP5F1C, PRR11, NOMO2, TNPO1, PRKAR1B, AJAP1, TXN,
OBSCN, EXOSC1, GTF3C4, RAG1, PSMD2, PGD, TRAK1, AGK, SACS, DYNC1LI1, MYO18A, ZNF703
